# PMC5446300 F4

Organism: Homo sapiens
Source: Enrichr library PFOCR Pathways 2023
Set type: genes read from a pathway figure of a published paper
Resource: https://pfocr.wikipathways.org/

Genes (11):
- CD28 (CD28 molecule)
- CD44 (CD44 molecule (IN blood group))
- CXCL1 (C-X-C motif chemokine ligand 1)
- CXCL8 (C-X-C motif chemokine ligand 8)
- CXCR1 (C-X-C motif chemokine receptor 1)
- CXCR2 (C-X-C motif chemokine receptor 2)
- CXCR3 (C-X-C motif chemokine receptor 3)
- IFNG (interferon gamma)
- PECAM1 (platelet and endothelial cell adhesion molecule 1)
- TNF (tumor necrosis factor)
- VCAM1 (vascular cell adhesion molecule 1)

Study: PMC5446300
